Relations of Homo sapiens TSSK3 in curated interaction databases, through Pathway Commons

TSSK3 interacts with ADAMTSL4 (IntAct/BioGRID) [PMID 25416956]; AK2 (IntAct/BioGRID) [PMID 32707033]; ARID5A (IntAct/BioGRID) [PMID 32296183]; ATP23 (IntAct/BioGRID) [PMID 32296183]; C15orf48 (IntAct/BioGRID) [PMID 21988832]; C2CD6 (IntAct/BioGRID) [PMID 32296183]; CANX (IntAct/BioGRID) [PMID 32707033]; CCT2 (IntAct/BioGRID) [PMID 32707033]; CCT3 (IntAct/BioGRID) [PMID 32707033]; CCT4 (IntAct/BioGRID) [PMID 32707033]; CCT5 (IntAct/BioGRID) [PMID 32707033]; CCT6A (IntAct/BioGRID) [PMID 32707033]; CCT7 (IntAct/BioGRID) [PMID 32707033]; CCT8 (IntAct/BioGRID) [PMID 32707033]; CENPN (IntAct/BioGRID) [PMID 32296183]; DDIT4L (IntAct/BioGRID) [PMID 32296183]; DRG2 (IntAct/BioGRID) [PMID 32296183]; ECSIT (IntAct/BioGRID) [PMID 32296183]; EFHC2 (IntAct/BioGRID) [PMID 25416956, 32296183]; EYA2 (IntAct/BioGRID) [PMID 32296183]; FUT9 (IntAct/BioGRID) [PMID 21988832]; GOLGA2 (IntAct/BioGRID) [PMID 21516116, 25416956, 32296183]; GP2 (IntAct/BioGRID) [PMID 21988832]; HSP90AA1 (BioGRID) [PMID 22939624]; HSP90AB1 (IntAct) [PMID 22939624].
TSSK3 interacts with IKZF3 (IntAct/BioGRID) [PMID 25416956, 32296183]; INCA1 (IntAct/BioGRID) [PMID 32296183]; KRT75 (IntAct/BioGRID) [PMID 32296183]; KRTAP13-2 (IntAct/BioGRID) [PMID 32296183]; KRTAP13-3 (IntAct/BioGRID) [PMID 32296183]; LBX1 (IntAct/BioGRID) [PMID 32296183]; LHX3 (IntAct/BioGRID) [PMID 32296183]; LMO2 (IntAct/BioGRID) [PMID 32296183]; LNX1 (IntAct/BioGRID) [PMID 25416956, 29892012, 32296183]; LZTS2 (IntAct/BioGRID) [PMID 32296183]; MBD3L1 (IntAct/BioGRID) [PMID 32296183]; MEI4 (IntAct/BioGRID) [PMID 32296183]; MRPL28 (IntAct/BioGRID) [PMID 32296183]; MSX2 (IntAct/BioGRID) [PMID 32296183]; MYOG (IntAct/BioGRID) [PMID 32296183]; MYOZ3 (IntAct/BioGRID) [PMID 32296183]; NFKBID (IntAct/BioGRID) [PMID 32296183]; NME4 (IntAct/BioGRID) [PMID 32296183]; OIP5 (IntAct/BioGRID) [PMID 21988832]; PBX4 (IntAct/BioGRID) [PMID 32296183]; PDCD5 (IntAct/BioGRID) [PMID 32707033]; PJA1 (BioGRID) [PMID 21461837]; PLEKHG4 (IntAct/BioGRID) [PMID 32296183]; PPP1R16A (IntAct/BioGRID) [PMID 32296183]; PRDM6 (IntAct/BioGRID) [PMID 32296183].
TSSK3 interacts with RBBP4 (IntAct/BioGRID) [PMID 21988832]; RBCK1 (IntAct/BioGRID) [PMID 25416956, 32296183]; REL (IntAct/BioGRID) [PMID 25416956, 32296183]; RIN3 (IntAct/BioGRID) [PMID 25814554]; RUSC1 (IntAct/BioGRID) [PMID 32296183]; SHISA6 (IntAct/BioGRID) [PMID 32296183]; SLAIN1 (IntAct/BioGRID) [PMID 32296183]; SMAD4 (BIND/HPRD) [PMID 15761153]; SPMIP6 (IntAct/BioGRID) [PMID 32296183]; STAT5B (IntAct/BioGRID) [PMID 32296183]; SYNGAP1 (IntAct/BioGRID) [PMID 32296183]; TCF4 (IntAct/BioGRID) [PMID 25416956]; TCP1 (IntAct/BioGRID) [PMID 32707033]; TCP10L (IntAct/BioGRID) [PMID 32296183]; TEPSIN (IntAct/BioGRID) [PMID 32296183]; TGM7 (IntAct/BioGRID) [PMID 32296183]; TLE5 (IntAct/BioGRID) [PMID 25416956]; TRIM35 (IntAct/BioGRID) [PMID 32296183]; TRIM50 (IntAct/BioGRID) [PMID 32296183]; TRIM54 (IntAct/BioGRID) [PMID 32296183]; TRIM9 (IntAct/BioGRID) [PMID 25416956]; TRIP6 (IntAct/BioGRID) [PMID 32296183]; UROD (IntAct/BioGRID) [PMID 32296183]; USP54 (IntAct/BioGRID) [PMID 32296183]; VGLL1 (IntAct/BioGRID) [PMID 32296183].
TSSK3 interacts with VPS52 (IntAct/BioGRID) [PMID 25416956, 32296183]; YJU2B (IntAct/BioGRID) [PMID 32296183]; YPEL3 (BioGRID) [PMID 32296183]; ZBTB25 (IntAct/BioGRID) [PMID 25416956]; ZMYND12 (IntAct/BioGRID) [PMID 32296183].